postsynaptic membrane
Sus scrofa, Gene Ontology annotations

A specialized area of membrane facing the presynaptic membrane on the tip of the nerve ending and separated from it by a minute cleft (the synaptic cleft). Neurotransmitters cross the synaptic cleft and transmit the signal to the postsynaptic membrane.

Identifier: GO:0045211
Synonyms: post-synaptic membrane
Parent terms: is a synaptic membrane; part of postsynapse
Child terms with annotated genes: extrinsic component of postsynaptic membrane (4); postsynaptic specialization membrane (102)
Aspect: cellular component
Evidence codes: IBA biological aspect of ancestor; IEA electronic annotation; ISS sequence or structural similarity

Genes annotated directly (14):
- CBLN1 (cerebellin 1 precursor): located in, ISS; IEA
- CHRM2 (cholinergic receptor muscarinic 2): located in, IEA; ISS
- CHRNA7 (cholinergic receptor nicotinic alpha 7 subunit): is active in, IBA; IEA | located in, IEA
- CSPG5 (chondroitin sulfate proteoglycan 5): is active in, IBA; IEA
- DAG1 (dystroglycan 1): located in, IEA; ISS
- DAGLA (diacylglycerol lipase alpha): is active in, IBA; IEA
- DMD (dystrophin): located in, IEA; ISS
- ERBIN (erbb2 interacting protein): colocalizes with, IBA
- F2R (coagulation factor II thrombin receptor): located in, ISS
- GABRB3 (gamma-aminobutyric acid type A receptor subunit beta3): is active in, IBA; IEA | located in, IEA
- KCND2 (potassium voltage-gated channel subfamily D member 2): is active in, IBA; IEA | located in, IEA
- NRP2 (neuropilin 2): is active in, IBA; IEA
- SCRIB (scribble planar cell polarity protein): colocalizes with, IBA; IEA
- SHANK1 (SH3 and multiple ankyrin repeat domains 1): colocalizes with, IBA | located in, IEA

Genes annotated directly: is active in, IBA | located in, IEA (15):
- CHRNA1 (cholinergic receptor nicotinic alpha 1 subunit)
- CHRNA2 (cholinergic receptor nicotinic alpha 2 subunit)
- CHRNA3 (cholinergic receptor nicotinic alpha 3 subunit)
- CHRNA4 (cholinergic receptor nicotinic alpha 4 subunit)
- CHRNA5 (cholinergic receptor nicotinic alpha 5 subunit)
- CHRNA6 (cholinergic receptor nicotinic alpha 6 subunit)
- CHRNB3 (cholinergic receptor nicotinic beta 3 subunit)
- GABRB1 (gamma-aminobutyric acid type A receptor subunit beta1)
- KCNB1 (potassium voltage-gated channel subfamily B member 1)
- KCTD12 (potassium channel tetramerization domain containing 12)
- KCTD16 (potassium channel tetramerization domain containing 16)
- KCTD8 (potassium channel tetramerization domain containing 8)
- LHFPL4 (LHFPL tetraspan subfamily member 4)
- NSG1 (neuronal vesicle trafficking associated 1)
- RPH3A (rabphilin 3A)

Genes annotated directly: located in, IEA (89):
- A0A287A3M1
- ADGRL3 (adhesion G protein-coupled receptor L3)
- ANK2 (ankyrin 2)
- ANK3 (ankyrin 3)
- ASIC1 (acid sensing ion channel subunit 1)
- ATAD1 (ATPase family AAA domain containing 1)
- CHRM1 (cholinergic receptor muscarinic 1)
- CHRM3 (cholinergic receptor muscarinic 3)
- CHRM4 (cholinergic receptor muscarinic 4)
- CHRM5 (cholinergic receptor muscarinic 5)
- CHRNA10 (cholinergic receptor nicotinic alpha 10 subunit)
- CHRNA9 (cholinergic receptor nicotinic alpha 9 subunit)
- CHRNB1 (cholinergic receptor nicotinic beta 1 subunit)
- CHRNB2 (cholinergic receptor nicotinic beta 2 subunit)
- CHRND (cholinergic receptor nicotinic delta subunit)
- CHRNG (cholinergic receptor nicotinic gamma subunit)
- CLSTN1 (calsyntenin 1)
- CLSTN2 (calsyntenin 2)
- CLSTN3 (calsyntenin 3)
- DGKB (diacylglycerol kinase beta)
- DLG2 (discs large MAGUK scaffold protein 2)
- DNM2 (dynamin 2)
- FAIM2 (Fas apoptotic inhibitory molecule 2)
- FMR1 (Fragile X messenger ribonucleoprotein 1)
- GABBR1 (gamma-aminobutyric acid type B receptor subunit 1)
- GABBR2 (gamma-aminobutyric acid type B receptor subunit 2)
- GABRA1 (gamma-aminobutyric acid type A receptor subunit alpha1)
- GABRA2 (gamma-aminobutyric acid type A receptor subunit alpha2)
- GABRA3 (gamma-aminobutyric acid type A receptor subunit alpha3)
- GABRA4 (gamma-aminobutyric acid type A receptor subunit alpha4)
- GABRA5 (gamma-aminobutyric acid type A receptor subunit alpha5)
- GABRA6 (gamma-aminobutyric acid type A receptor subunit alpha6)
- GABRB2 (gamma-aminobutyric acid type A receptor subunit beta2)
- GABRE (gamma-aminobutyric acid type A receptor subunit epsilon)
- GABRG1 (gamma-aminobutyric acid type A receptor subunit gamma1)
- GABRG2 (gamma-aminobutyric acid type A receptor subunit gamma2)
- GABRG3 (gamma-aminobutyric acid type A receptor subunit gamma3)
- GABRR1 (gamma-aminobutyric acid type A receptor subunit rho1)
- GABRR2 (gamma-aminobutyric acid type A receptor subunit rho2)
- GLRA1 (glycine receptor alpha 1)
- GLRA2 (glycine receptor alpha 2)
- GLRA3 (glycine receptor alpha 3)
- GLRB (glycine receptor beta)
- GPHN (gephyrin)
- GRIA1 (glutamate ionotropic receptor AMPA type subunit 1)
- GRIA2 (glutamate ionotropic receptor AMPA type subunit 2)
- GRIA3 (glutamate ionotropic receptor AMPA type subunit 3)
- GRIA4 (glutamate ionotropic receptor AMPA type subunit 4)
- GRID2 (glutamate ionotropic receptor delta type subunit 2)
- GRID2IP (Grid2 interacting protein)
- GRIK1 (glutamate ionotropic receptor kainate type subunit 1)
- GRIK2 (glutamate ionotropic receptor kainate type subunit 2)
- GRIK3 (glutamate ionotropic receptor kainate type subunit 3)
- GRIK4 (glutamate ionotropic receptor kainate type subunit 4)
- GRIK5 (glutamate ionotropic receptor kainate type subunit 5)
- GRIN1 (glutamate ionotropic receptor NMDA type subunit 1)
- GRIN2A (glutamate ionotropic receptor NMDA type subunit 2A)
- GRIN2B (glutamate ionotropic receptor NMDA type subunit 2B)
- GRIN2C (glutamate ionotropic receptor NMDA type subunit 2C)
- GRIN2D (glutamate ionotropic receptor NMDA type subunit 2D)
- GRIN3A (glutamate ionotropic receptor NMDA type subunit 3A)
- GRIN3B (glutamate ionotropic receptor NMDA type subunit 3B)
- GRM1 (glutamate metabotropic receptor 1)
- GRM3 (glutamate metabotropic receptor 3)
- HTR3A (5-hydroxytryptamine receptor 3A)
- HTR3B (5-hydroxytryptamine receptor 3B)
- HTR3C
- IGSF21 (immunoglobin superfamily member 21)
- IGSF9B (immunoglobulin superfamily member 9B)
- ITGB3 (integrin subunit beta 3)
- LOC100155738 (protocadherin-8)
- LOC100156142 (5-hydroxytryptamine receptor 3C-like)
- LOC100512810 (acetylcholine receptor subunit epsilon)
- LOC100525376 (glycine receptor subunit alpha-4)
- LRFN3 (leucine rich repeat and fibronectin type III domain containing 3)
- LRRTM1 (leucine rich repeat transmembrane neuronal 1)
- LRRTM2 (leucine rich repeat transmembrane neuronal 2)
- LRRTM3 (leucine rich repeat transmembrane neuronal 3)
- LRRTM4 (leucine rich repeat transmembrane neuronal 4)
- MUSK (muscle associated receptor tyrosine kinase)
- NECTIN3 (nectin cell adhesion molecule 3)
- SRGAP2 (SLIT-ROBO Rho GTPase activating protein 2)
- SYAP1 (synapse associated protein 1)
- TAMALIN (trafficking regulator and scaffold protein tamalin)
- TENM2 (teneurin transmembrane protein 2)
- TMUB1 (transmembrane and ubiquitin like domain containing 1)
- TRAPPC4 (trafficking protein particle complex subunit 4)
- UTRN (utrophin)
- ZC4H2 (zinc finger C4H2-type containing)

Genes annotated directly: is active in, IEA (21):
ABHD6, CACNA1A, CADM1, CNTN1, CNTN2, CTNNB1, DRD1, EPHA4, EPHB2, ERBB2, ERBB3, FLRT2, FLRT3, GRM2, HCN1, NRP1, PCDH17, SLC6A6, SLITRK3, SUSD4, TRPV1

Genes annotated directly: is active in, IBA (14):
- CALY (calcyon neuron specific vesicular protein)
- KCNC1 (potassium voltage-gated channel subfamily C member 1)
- KCNC2 (potassium voltage-gated channel subfamily C member 2)
- KCNC3 (potassium voltage-gated channel subfamily C member 3)
- KCNC4 (potassium voltage-gated channel subfamily C member 4)
- KCND1 (potassium voltage-gated channel subfamily D member 1)
- KCNMA1 (potassium calcium-activated channel subfamily M alpha 1)
- NSG2 (neuronal vesicle trafficking associated 2)
- PRRT1 (proline rich transmembrane protein 1)
- SHISA7 (shisa family member 7)
- SHISA8 (shisa family member 8)
- SHISA9 (shisa family member 9)
- SLC8A1 (solute carrier family 8 member A1)
- SLC8A2 (solute carrier family 8 member A2)

Genes annotated directly: is active in, IEA | located in, IEA (4):
- GABRR3 (gamma-aminobutyric acid type A receptor subunit rho3)
- GPR158 (G protein-coupled receptor 158)
- GPR179 (G protein-coupled receptor 179)
- GRID1 (glutamate ionotropic receptor delta type subunit 1)

Further genes annotated to more specific terms (64):
CACNG8, C1QC, LRRC4, LIN7C, VANGL2, ELFN1, ABHD17B, CRHR1, HSPA8, MPP2, SORCS2, DLG1, LRFN5, GSG1L, NOTCH1, IQSEC1, LRRC4C, SEMA4C, CRKL, LINGO2, RGS9, C1QA, CACNG7, LRRC4B, SLITRK5,
DCC, SEMA4B, CACNA1C, NETO2, LRFN1, PTPRO, ADAM22, IQSEC3, SLC12A5, ELFN2, NLGN1, NTM, GRM5, CACNG3, SLITRK1, TMEM240, ERBB4, ANP32E, LIN7A, ATP2B2, NETO1, PLPPR4, RGS7BP, ADGRB3, ABHD17C,
CACNG5, IQSEC2, CACNG2, LRFN2, ADCY1, ROBO2, FGF22, TMEM108, ABHD17A, SORCS3, LIN7B, SYNDIG1, CACNG4, MKLN1
